# nuclear-transcribed mRNA catabolic process exonucleolytic

Organism: Homo sapiens
Source: miEAA, miRPathDB GO Biological process mature

microRNAs (2):
- hsa-miR-19a-3p
- hsa-miR-3146
